Gene set: cGMP biosynthetic process (GO:0006182)
Species: Caenorhabditis elegans
Database: WormEnrichr library GO Biological Process GeneRIF
Set type: genes linked to the term through PubMed papers that mention both

Genes (19):
cng-3, daf-11, daf-2, egl-4, fbf-1, gcy-14, gcy-28, gcy-35, gcy-36, gcy-8, gcy-9, hmbx-1, hsf-1, kcc-3, lite-1, mrp-1, odr-1, tax-2, tax-4
